Acquired Immunodeficiency Syndrome
Homo sapiens, Harmonizome dataset dbGAP Gene-Trait Associations

A Human immunodeficiency virus infectious disease that results_in reduction in the numbers of CD4-bearing helper T cells below 200 per µL of blood or 14% of all lymphocytes thereby rendering the subject highly vulnerable to life-threatening infections and cancers, has_material_basis_in Human immunodeficiency virus 1 or has_material_basis_in Human immunodeficiency virus 2, which are transmitted_by sexual contact, transmitted_by transfer of blood, semen, vaginal fluid, pre-ejaculate, or breast milk, transmitted_by congenital method, and transmitted_by contaminated needles. Opportunistic infections are common in people with AIDS. (Human Disease Ontology, DOID_635)

Set type: trait
Association: gene-trait associations curated from genetic association studies
Measurement: genetic association by data aggregation from genome-wide association and other genetic association studies

Genes (9):
HCP5, PARD3B, POLR1H, DGKI, SOX5, NBPF15, DOC2B, RXRG, TGFBRAP1
